Marginal zone B cell, Spleen
Mus musculus, CellMarker 2.0

Cell Ontology: CL:0000845
Papers: Purification and immunophenotypic characterization of murine MZ and T2-MZP cells. Methods in molecular biology (Clifton, N.J.) 2014 (PMID 25015269)
Tissue: Spleen
Condition: normal

Marker genes (4):
- Ighd (immunoglobulin heavy constant delta): reported as IgD; experiment (PMID 25015269)
- Fcer1g (Fc receptor, IgE, high affinity I, gamma polypeptide): reported as CD23; experiment (PMID 25015269)
- Igkv14-126 (immunoglobulin kappa variable 14-126): reported as IgM; experiment (PMID 25015269)
- Cr2 (complement receptor 2): reported as CD21; experiment (PMID 25015269)
